Organism: Homo sapiens
Source: GeneSigDB
Tissue: Prostate
Study organism: Human
Platform: affy_HG-U95Av2
Source paper: PMID 12606954, table1a1

Genes (14):
ATF3 CDC20 CDKN3 DDIT3 IQGAP2 KLK3 NEK2 PCK2 RP11-231C14.4 S100P SAT1 TRIM16L TTK TUBA3D

Signature: Prostate_Bigler03_14genes
Table 1. Genes on HG-U95AV2 Affymetrix oligonucleotide arrays  which had a significantly altered expression in PC-SPES *Fold induction compared with EtOH control.
